GO term: neural tube patterning
Species: Macaca mulatta
Database: Gene Ontology annotations
Description: The regionalization process that regulates the coordinated growth that establishes the non-random spatial arrangement of the neural tube.
Identifier: GO:0021532
Parent terms: is a regionalization; part of neural tube development
Child terms with annotated genes: rostrocaudal neural tube patterning (3)
Aspect: biological process
Evidence codes: IEA electronic annotation

Genes annotated directly: involved in, IEA (4):
- ARL13B (ADP ribosylation factor like GTPase 13B)
- DSP (desmoplakin)
- PTCH1 (patched 1)
- TMEM107 (transmembrane protein 107)

Further genes annotated to more specific terms (3):
ATP6AP2, KDM2B, SSBP3
